Transcription factor: ZIM2 (zinc finger imprinted 2)
Species: Homo sapiens
Database: ChEA3 tissue library, heart
Content: genes co-expressed with the factor in samples of this tissue

Co-expressed genes (300):
TSEN2P1 NOX3 RP1-101G11.2 IGLV8-61 AC002985.3 SKAP1 AQP7P3 INMT-MINDY4 CEACAM21 IGHV5-51 ZFP91-CNTF AC008074.1 PMF1-BGLAP CATSPER3 CRTAM RP5-874C20.8 PFN4 CHURC1-FNTB NPM2 CFAP161 LY86 PRRG2 EHF RP11-1012A1.4 CNTN2
LYG1 ZMYND15 VWA3A WDR49 FCRL1 PPP1R36 C10orf95 KIF19 CD247 LHX9 TSKS C8G CTD-2027I19.2 ARPC4-TTLL3 EFHB COX7A1 HCST MPL CD3E EAF2 CES1P1 RP11-793H13.10 TREM2 ZHX1-C8orf76 FAM81B
CAPN14 CCDC158 IL36R DPEP2 TSNAXIP1 CCDC62 MCF2 RBAK-RBAKDN ANGPTL5 PARD6A WASHC3 ZNF622 PSME1 ALOX15B THSD7B ASIC4 ADAMTS7P1 CALCR KRABD1 AGMO PLA2G12B EXOC3L4 COX7A2 UCP1 S100A2
ELL3 TMEM63C GLT1D1 MTMR14 PEX11G AURKC RPGRIP1 ETFDH SLC25A3 ZFP69 FAM149A DNAAF11 SLC15A1 SHLD1 KIF25 MUSK SCGB2B2 DTX2P1 NPY5R ASIP RUNDC3B ASB14 TTC21A CYP7B1 RAD51C
WSCD2 LRRC34 TBC1D10C MRPS22 DCAF6 MYL2 CA9 MAP7D1 SPMIP6 RASGRP4 SGK2 RNASEH2B LIPT2 ATOX1 FAM13C EIF1 GDPD1 IL2RB VIP IL18RAP AC084219.2 C1orf54 KHK CRHR2 DMC1
SH2D2A IL20RA MYRFL BTBD8 ABCC8 ZNF670 CDKN3 ZNF846 RASAL3 RBM34 TTC16 COP1 ZNF653 INTS9 UQCR10 ZNF34 ZNF222 CCDC47 IL34 UQCRC1 ZCWPW1 IFT54 CRYZ MTIF3 AQP7P2
HEXIM2 NUDT6 C11orf52 PTPN7 PRIMPOL BATF2 PNPLA4 TYROBP TSPAN1 CTD-2583A14.10 GFRA3 FLT3LG RAP1A KLHDC1 RP11-762I7.5 LRP5L PIWIL4 CTD-2192J16.17 ALKAL2 AQP7P4 TRAPPC13 GFAP KLHDC9 UBE2M CEP19
ANO4 LRRC23 ZNF221 MAGOH CSDE1 ASB9 PCDH19 MAEL VAV1 REM1 FABP4 DSG1 GET3 TDRD1 TOR1AIP1 PTCD3 THYN1 HDDC2 NSMCE2 DLGAP3 RP11-343C2.11 P2RX5 ZNF696 CRACDL SPAG7
KIF17 AC007192.4 CD81 GFRA2 ACTN2 CCDC167 ZNF18 FBXL5 HLA-DRB5 PSAP CXCL10 CHURC1 SPIN2B NFKB1 MRPL47 MRPS15 ENPP5 FGD3 LIMCH1 TRIM63 CAST INTS8 RP11-468E2.4 MLH1 AOAH
ANKDD1A BOLA3 LARP7 P2RX4 MAT2B TSLIG2 SLC9A5 NOP10 MTM1 ENTPD3 ENOX1 PAK3 AIMP1 HOXD8 PACRGL HAUS8 SLC17A7 CATSPERT GDA ZNF461 LRRC27 ACP5 EIF2B3 CMSS1 PEX3
DZANK1 ZNF879 ZNF2 SNCG SNHG28 SLC44A3 CLGN RAPSN MBD2 TMEM39B DNAJC24 TMEM217 AMN1 PLS1 VPS37D PARP6 WDR25 HYI MAMSTR FBXO16 CLCNKA INO80B NEK5 PSMB7 FOLR2
HPGDS FSAF1 GLMN SLC6A12 ZFYVE21 SCNN1D NMB PMFBP1 GCHFR IL15 ZNF143 PSME3 MYRIP CCDC61 TNNT2 NMNAT3 CXCL3 ASGR2 GRIN2C ZFP1 MYO1G FRRS1 ZNF576 CACNA1E ZNF235
